# apical junction complex

Organism: Homo sapiens
Source: Harmonizome dataset GO Cellular Component Annotations 2015
Set type: cellular component

A functional unit located near the cell apex at the points of contact between epithelial cells, which in vertebrates is composed of the tight junction, the zonula adherens, and desmosomes and in some invertebrates, such as Drosophila, is composed of the subapical complex (SAC), the zonula adherens and the septate junction. Functions in the regulation of cell polarity, tissue integrity and intercellular adhesion and permeability. (Gene Ontology, GO_0043296)

Genes (10):
PKN2 CCDC85C SHROOM3 TJP1 CDH1 NECTIN3 FRMD6 CLDN19 FBF1 RHOA

Link: http://amigo.geneontology.org/amigo/term/GO:0043296
